Organism: Xenopus laevis
Source: Gene Ontology annotations
Aspect: biological process
Evidence codes: IEA electronic annotation; ISS sequence or structural similarity; TAS traceable author statement

Genes annotated directly (2):
- fzd5.S (frizzled class receptor 5 S homeolog): acts upstream of or within, TAS PMID:16854977
- tfap2b.L (transcription factor AP-2 beta L homeolog): acts upstream of or within, ISS

Genes annotated directly: acts upstream of or within, IEA (16):
- abl1.S (ABL proto-oncogene 1, non-receptor tyrosine kinase S homeolog)
- fgfr2.L (fibroblast growth factor receptor 2 L homeolog)
- fgfr2.S (fibroblast growth factor receptor 2 S homeolog)
- frzb.L (frizzled related protein L homeolog)
- frzb.S (frizzled related protein S homeolog)
- gdnf.L
- gdnf.S
- ltbp1.L (latent transforming growth factor beta binding protein 1 L homeolog)
- ltbp1.S (latent transforming growth factor beta binding protein 1 S homeolog)
- ptbp3.L (polypyrimidine tract binding protein 3 L homeolog)
- pten.L (phosphatase and tensin homolog L homeolog)
- pten.S (phosphatase and tensin homolog S homeolog)
- smyd5.L (SMYD family member 5 L homeolog)
- zbtb16.L (zinc finger and BTB domain containing 16 L homeolog)
- zbtb16.S (zinc finger and BTB domain containing 16 S homeolog)
- znf208.L (zinc finger protein 208 L homeolog)

Further genes annotated to more specific terms (169):
nog.S foxg1.L atp11a.S id2.L sh3rf1.S ovol2.L bmp2.S tmem178a.S jag1.L rflna.L dab2.L qki.L fxr1.L btg1.S irx1.S extl3.L skic8.L foxo3.L gsk3b.L rest.L fgf9.S hes5.10.S cbfa2t2.L hes5.5.L hes5.2.L
tmem53.S shoc2.S irx2.L ucma.L rbm15.L hes5.8.L neurod4.L fbxw7.L cdh2.L hes5.4.L spsb3.L prmt1.L rflna.S numb.S hes5.5.S loxl2.L fbxw7.S fbn1.S tcf12.L pithd1.L tesc.L lmo4.2.L rest.S hes5.6.S zic2.S
syap1.L hes5.4.S rflnb.L fbn1.L gpr137b.L hes5.3.L ets1.S tmem98.L nog4.L rbm24.L prtg.S ambra1.S ucma.S hes5.8.S zfpm1.L ctnnb1.L ovol2.S rbpms2.S bmp7.S atp11a.L nog4.S serpinf1.L dusp10.S brd4.S brinp2.L
jup.S bcl6.L hes5.9.L nudt21.L pou5f3.2.L hes5.S nog.L brinp3.S rara.S myocd.L hes5.2.S rassf10.L numbl.L brd4.L brinp1.L mapk14.S rbm24.S tmem53.L hes5.L hesx1.L zfpm1.S rflnb.S sox12.S prmt1.S metrnl.L
ociad1.L mturn.S extl3.S rbm15.S hes5.6.L brinp2.S brinp1.S hes5.7.L id2.S irx3.L brinp3.L pak3.L olfm1.S fgf13.L zic2.L tgfb1.L zfp36l2.S nog2.L foxd3.S myocd.S lmo4.2.S hes5.7.S hes5.9.S klhl25.L gdf5.S
bmpr2.S gdf5.L irx1.L foxi1.L akirin1.S ventx1.L ankrd2.S bcl6.S rnf10.S ankrd2.L prtg.L sdhaf2.L ascl1.L tcf3.L akirin1.L bmp2.L notch3.L csf3.L syap1.S lhx1.L impact.L foxd3.L dusp10.L hes5.10.L hes5.3.S
gdpd5.S alx1.L runx2.L csf3.S qki.S jag1.S zfp36l2.L sox9.S nog2.S hes2.L flcn.S mtor.L bmp7.L fxr1.S nsun2.S sdhaf2.S kdm1a.L wnt3a.L wnt8a.L

GO term: regulation of cell differentiation
Any process that modulates the frequency, rate or extent of cell differentiation, the process in which relatively unspecialized cells acquire specialized structural and functional features.
Identifier: GO:0045595
Parent terms: is a regulation of developmental process; is a regulation of cellular process
Regulates: regulates cell differentiation
Child terms with annotated genes: regulation of epithelial to mesenchymal transition (7); regulation of epithelial cell differentiation (9); regulation of chondrocyte differentiation (8); negative regulation of cell differentiation (83); positive regulation of cell differentiation (76); regulation of fat cell differentiation (5); regulation of myoblast differentiation (8); regulation of neuron differentiation (24); regulation of osteoblast differentiation (8); regulation of glial cell differentiation (4); regulation of timing of cell differentiation (1); regulation of muscle cell differentiation (8); regulation of cell development (65); regulation of hematopoietic progenitor cell differentiation (2); regulation of endodermal cell differentiation (1); regulation of cardiocyte differentiation (1); regulation of mesodermal cell differentiation (1); regulation of stem cell differentiation (8); regulation of skeletal muscle cell differentiation (2)
